# decreased mitochondrial dna content

Organism: Mus musculus (genes given as human orthologs)
Source: Harmonizome dataset MPO Gene-Phenotype Associations
Set type: phenotype
Association: gene-phenotype associations from phenotyping studies of knockout mice
Measurement: association by various assays depending on phenotype

less than expected amount of DNA contained within the mirochondria of a eukaryotic cell (Mammalian Phenotype Ontology, MP_0011639)

Genes (11):
CTF1, MPV17, OMA1, PDSS2, POLG2, PRKG1, RNASEH1, SESN2, SUCLA2, TFAM, TK2

Link: http://www.informatics.jax.org/searches/Phat.cgi?id=MP:0011639
